microRNA set: NONMMUG029858
Species: Mus musculus
Database: miEAA, NPInter mature

microRNAs (7):
mmu-miR-1251-5p, mmu-miR-133b-3p, mmu-miR-133c, mmu-miR-136-5p, mmu-miR-379-5p, mmu-miR-411-3p, mmu-miR-670-3p
